PMC9229595-Table 2.xlsx-LPS Subset IX-Unnamed 15 IRF6
Homo sapiens, Enrichr library Rummagene transcription factors

Study: PMC9229595
Set type: gene sets mined from supplementary tables of open-access papers
Resource: https://rummagene.com/

Genes (280):
RAB3D, ATP8B3, GTPBP8, SIN3B, MFSD2A, FBXW5, WRAP73, SLC2A3, COG3, PPM1H, AGTRAP, SSC5D, APMAP, EXOC6B, ZNG1A, SLC25A42, RNF19B, GUK1, VSIG10L, MFHAS1, PKDREJ, SIRPB1, MAP10, CLPTM1L, BOLA3,
FCER1G, PROS1, WIPI2, MED27, GBP3, PTTG1, CBFA2T3, HACD4, HK2, BTG2, POGZ, GLO1, RNPEPL1, ATG2A, CBX7, HSD17B11, ZNF467, PDS5A, PCCB, IFIT3, SYN1, LILRA5, IPCEF1, FBXO30, MVB12B,
ACBD4, ITPKB, RPRD1A, CLPP, VMP1, GAS7, PYGL, JPT1, SPHK1, PRDM2, HDDC2, ACLY, PTRHD1, EGLN1, RRAGD, DAGLB, CREB5, UTP23, LIPT2, TFG, DNAJB2, TRANK1, FANCL, TNFAIP6, MACROH2A1,
RHOBTB3, PPP2R5C, GGTLC3, MRPL38, USP15, ZNG1F, ANKRD54, EIF3G, SEC22B, HAL, DIDO1, GLTPD2, PTPDC1, KDM5B, F11R, CCL4L2, ARPC5L, CSTF3, CD44, GOLGA2, MAST3, PHACTR4, AKIRIN1, GMFB, KCNJ15,
MROH1, AK3, PLEKHM3, PIK3IP1, PARN, TCEAL1, TRAF6, NIPSNAP2, DUSP2, TICAM1, ZNG1C, ZFP82, SIK2, VPS37B, RAP1GAP2, MAML2, PPP1R15A, SGPL1, CD302, NUP43, NR1D1, APPL1, ZNF276, SYNGR2, NCOA6,
TELO2, TMEM248, SLC18B1, ZNG1E, SEL1L, S100PBP, ERCC4, IL1B, ATXN10, RUNX3, JAG1, ZC3H3, MSI2, IL17RA, GADD45B, PCMT1, TNIP1, MPEG1, NFKBIE, GGT2P, RLIM, RAB18, RARA, ECE1, SELL,
PTTG2, RCBTB2, RBM43, SLC7A8, GGTLC1, TMEM273, MAN2A2, RALGAPA2, PTGER2, ATOX1, GCH1, OSR1, RSRP1, ARL11, GGT3P, TTLL4, DCUN1D5, SIRPG, P4HA1, DEFB115, SLC25A40, USP32, CCL4L1, CSPP1, CUL5,
TNFSF10, AHCYL1, PRMT6, RBM14, SDHB, GABARAPL2, PIP4P1, CCL4, FCGR3A, GGT1, MTM1, ARMCX5, COX7C, TMEM106B, F5, RBM14-RBM4, NFIC, LIN7A, NUDT18, CRLF3, ATG14, EVI2B, CCNH, CELF2, STK10,
FKBP5, GGTLC2, TCF24, BRD1, GSTO1, PRR7, USP6, NT5C3A, PKN3, PRR5L, PLEKHA2, GBP2, B3GAT3, ACP3, PKN1, CNOT11, PLEKHM2, TRIM65, BSG, CARS2, KCTD9, TBC1D1, KAZN, CLIC4, FOSL1,
AKT1, SCAP, PPT1, EP400, ADORA3, GMEB1, FCGR3B, CLCF1, RLF, ARMC1, LMBR1L, SLC2A14, SIRT4, PPID, ZNG1B, SDCCAG8, NLRX1, TEX264, RPLP1, AKAP7, HDGF, RASSF2, NFKB1, THEMIS2, GBP1,
APC2, KLHL8, NME6, LDAH, DBT, GPR141, FLII, NDUFAF6, ANKRD13D, BBC3, PTTG3P, PPP1R12B, KL, VPS26C, PLXDC2, GSR, NUDT15, FGL2, RASGEF1B, SLC5A2, TENT2, NAA16, RPL37, ITGA4, ACOT4,
ADGRG3, TANC2, PECAM1, ADAR, RASA3
